PMC7576141-41598 2020 74792 MOESM7 ESM.xlsx-CBX2-Unnamed 5 CBX2
Homo sapiens, Enrichr library Rummagene transcription factors

Study: PMC7576141
Set type: gene sets mined from supplementary tables of open-access papers
Resource: https://rummagene.com/

Genes (157):
AADAT, AARS1, ABAT, ABCC8, ABCD1, ABLIM3, ACADSB, ACER2, ACOT4, ACTR3, ADA, ADCY9, ADGRG6, AGO2, AHCYL1, AK8, ALAD, ALYREF, AMER1, ANG, ANLN, APBB1, APBB2, APPL2, AQP9,
AR, ARHGAP35, ARL3, ASF1B, ASNS, ASPM, ASTN2, ATE1, ATP8B1, AUNIP, AURKA, AURKB, BAK1, BBOF1, BBS1, BBS4, BECN1, BEND3, BIRC5, BLM, BMAL2, BTRC, BUB1, BUB1B, BYSL,
CA9, CABLES2, CACNA1D, CCDC24, CCNA2, CCNB1, CCNE1, CCNF, CCT5, CDC20, CDC25A, CDC25B, CDC25C, CDC45, CDC6, CDC7, CDCA3, CDCA5, CDCA8, CDK1, CDT1, CENPA, CENPE, CENPF, CEP120,
CEP55, CFAP57, CFL1, CHEK1, CIPC, CNTD1, CORO1C, CPEB2, DKC1, DNA2, DNAAF1, DNAH7, DNMT3A, DSC2, DSCC1, DUSP4, DYNC2H1, E2F1, E2F7, EME1, EML4, ENO1, ESPL1, ESR1, EXO1,
EZH2, FANCA, FANCB, FBXL17, FBXO38, FBXO5, FOXM1, FRY, FSD1, GAL, GAPDH, GATA3, GINS1, GLUD1, GLUD2, GMPS, GTSE1, HMGCL, HORMAD1, IDO1, IRAK1, KIF14, KIF1A, KIF23, KNSTRN,
LAMB2, LHX2, LRP2, MAD2L2, MAPT, MCM2, MCM7, MND1, MTHFD1L, NCAPD2, NCAPH, NUF2, NUP205, PHGDH, PIERCE1, PLK1, PSMA7, PVR, RAD51, RAET1E, RAET1G, RAET1L, RAN, S100A8, SKA1,
SLC22A4, SLC25A19, SMOC2, SYNCRIP, TBPL1, UBE2C, UBE2S
